Therapeutic Target Database, clinical trial target

Drugs by highest clinical status
Phase 3: AM-111 (modulator)
Phase 2: CC-401 (modulator); CC-930 (modulator); BGP-15 (inhibitor)
Patented: PMID25991433-Compound-O1 (inhibitor); PMID25991433-Compound-Q1 (inhibitor)
Investigative: 2,6-Dihydroanthra/1,9-Cd/Pyrazol-6-One (inhibitor)

Function: Associates with scaffold proteins JNK interacting proteins as well as their upstream kinases JNKK1 and JNKK2 following their activation. Modifies the activity of numerous proteins that reside at the mitochondria or act in the nucleus. Downstream molecules that are activated by JNK include c-Jun, ATF2, ELK1, SMAD4, p53 and HSF1. Involved in apoptosis, neurodegeneration, cell differentiation and proliferation, inflammatory conditions and cytokine production mediated by AP-1 (activation protein 1) such as RANTES, IL-8 and GM-CSF.
Class: Kinase
Synonyms: c-Jun N-terminal kinase; Stress-activated protein kinase JNK; SAPK1; PRKM; MAP kinase; JNK
Gene: MAPK8; MAPK9; MAPK10
Target: Jun N terminal kinase (JNK)
